Disease: hypercalcemia
Species: Xenopus laevis
Database: Alliance of Genome Resources disease annotations
Description: Abnormally high level of calcium in the blood.
Identifier: DOID:12678
Synonyms: hypercalcemia disease; hypercalcemias; Milk Alkali Syndrome
Parent terms: is a calcium metabolism disease; is a Water-Electrolyte Imbalance
Child terms with annotated genes: familial hypocalciuric hypercalcemia (5); SHORT syndrome (2); Infantile Hypercalcemia (2)
Evidence codes: IEA electronic annotation

Associated genes (1):
- casr.S (calcium-sensing receptor S homeolog): implicated via orthology, IEA based on CASR (Hsa)

Further genes annotated to more specific terms (8):
pik3r1.S, gna11.L, cyp24a1.L, gna11.S, pik3r1.L, ap2s1.S, ap2s1.L, cyp24a1.S
